Organism: Homo sapiens
Source: CellMarker 2.0
Tissue: Nasopharynx
Condition: Nasopharyngeal Cancer

Marker genes (3):
- IGHM (immunoglobulin heavy constant mu): experiment (PMID 35096485)
- IGHA: experiment (PMID 35096485)
- JCHAIN (joining chain of multimeric IgA and IgM): experiment (PMID 35096485)

Cell type: Mucosa associated invariant B cell, Nasopharynx, Nasopharyngeal Cancer
Papers: Dissecting the heterogeneity of the microenvironment in primary and recurrent nasopharyngeal carcinomas using single-cell RNA sequencing. Oncoimmunology 2022 (PMID 35096485)
